Organism: Homo sapiens
Source: Human Phenotype Ontology gene annotations

Genes with this phenotype in their diseases (15):
- NIPA1 (NIPA magnesium transporter 1): Autosomal dominant spastic paraplegia type 6 (ORPHA:100988, frequent)
- TTN (titin): Hereditary myopathy with early respiratory failure (ORPHA:178464, frequent)
- ZMPSTE24 (zinc metallopeptidase STE24): Hutchinson-Gilford progeria syndrome (ORPHA:740, occasional)
- GPC6 (glypican 6): autosomal recessive omodysplasia (OMIM:258315)
- HGD (homogentisate 1,2-dioxygenase): alkaptonuria (OMIM:203500, 33/58)
- PTH1R (parathyroid hormone 1 receptor): Eiken syndrome (ORPHA:79106, frequent)
- COMP (cartilage oligomeric matrix protein): multiple epiphyseal dysplasia type 1 (OMIM:132400, 1/1)
- TRPV4 (transient receptor potential cation channel subfamily V member 4): Familial avascular necrosis of femoral head (ORPHA:86820, frequent)
- EXT2 (exostosin glycosyltransferase 2): Multiple osteochondromas (ORPHA:321, occasional)
- FILIP1 (filamin A interacting protein 1): neuromuscular disorder, congenital, with dysmorphic facies (OMIM:620775, 2/2)
- MATN3 (matrilin 3): Multiple epiphyseal dysplasia type 5 (ORPHA:93311, occasional)
- DYSF (dysferlin): Dysferlin-related limb-girdle muscular dystrophy R2 (ORPHA:268, very rare)
- LMNA (lamin A/C): Hutchinson-Gilford progeria syndrome (ORPHA:740, occasional)
- COL2A1 (collagen type II alpha 1 chain): Familial avascular necrosis of femoral head (ORPHA:86820, frequent); spondyloepiphyseal dysplasia congenita (OMIM:183900); Spondyloepimetaphyseal dysplasia congenita, Strudwick type (ORPHA:93346, occasional)
- EXT1 (exostosin glycosyltransferase 1): Multiple osteochondromas (ORPHA:321, occasional)

Further genes annotated to more specific terms (10):
KY, FGFR3, ERI1, TNNT1, DST, NFIX, PIEZO2, DVL1, TPM2, CHST3

Phenotype: Limited hip movement
A decreased ability to move the femur at the hip joint associated with a decreased range of motion of the hip.
Identifier: HP:0008800
Parent terms: is a Limitation of joint mobility
Child terms with annotated genes: Limited hip extension (6); Decreased hip abduction (7)
